# reticulophagy

Organism: Drosophila melanogaster
Source: Gene Ontology annotations
Aspect: biological process
Evidence codes: IBA biological aspect of ancestor; IMP mutant phenotype

The selective autohagy process in which parts of the endoplasmic reticulum are loaded into autophagosomes, delivered to the vacuole, and degraded in response to changing cellular conditions.

Genes annotated directly (11):
- atl (atlastin): involved in, IMP PMID:37633267
- Atg16 (Autophagy-related 16): involved in, IMP PMID:37633267
- Pink1 (PTEN-induced putative kinase 1): involved in, IMP PMID:37633267
- Trp1 (Translocation protein 1): involved in, IMP PMID:37633267
- Rtnl1 (Reticulon-like1): involved in, IMP PMID:37633267
- Keap1 (Keap1): involved in, IMP PMID:37633267
- Atg1 (Autophagy-related 1): involved in, IMP PMID:37633267; IBA
- Atg8a (Autophagy-related 8a): involved in, IMP PMID:37633267
- Cul3 (Cullin 3): involved in, IMP PMID:37633267
- Vps13D (Vacuolar protein sorting 13D): involved in, IMP PMID:37633267
- Atg9 (Autophagy-related 9): involved in, IMP PMID:37633267; IBA

Genes annotated directly: involved in, IBA (7):
Ufl1, Atg2, Ufm1, Ufc1, Sting, Aduk, Atg17

Identifier: GO:0061709
Synonyms: autophagy of the endoplasmic reticulum; autophagy of the ER; endoplasmic reticulum autophagy; ER autophagy; ER-phagy
Parent terms: is a macroautophagy
